testosterone dehydrogenase (NADP+) activity
Sus scrofa, Gene Ontology annotations

Catalysis of the reaction: NADP+ + testosterone = NADPH + H+ + androst-4-ene-3,17-dione.

Identifier: GO:0047045
Parent terms: is a 17-beta-hydroxysteroid dehydrogenase (NADP+) activity
Aspect: molecular function
Evidence codes: IBA biological aspect of ancestor; IEA electronic annotation; ISS sequence or structural similarity

Genes annotated directly (3):
- SRD5A2 (steroid 5 alpha-reductase 2): enables, ISS; IEA
- HSD17B3 (hydroxysteroid 17-beta dehydrogenase 3): enables, IBA; IEA
- HSD17B6 (hydroxysteroid 17-beta dehydrogenase 6): enables, IEA
